RNA polymerase II CTD heptapeptide repeat phosphatase activity
Schizosaccharomyces pombe, Gene Ontology annotations

Catalysis of the reaction: RNA polymerase II large subunit CTD heptapeptide repeat--phospho-L-serine/threonine (consensus YSPTSPS) + H2O = RNA polymerase II large subunit + phosphate.

Identifier: GO:0008420
Synonyms: CTD phosphatase activity; RNA polymerase II carboxy-terminal domain phosphatase activity
Parent terms: is a protein serine/threonine phosphatase activity; is a RNA polymerase II CTD heptapeptide repeat modifying activity
Child terms with annotated genes: RNA polymerase II CTD heptapeptide repeat T4 phosphatase activity (1); RNA polymerase II CTD heptapeptide repeat S5 phosphatase activity (2)
Aspect: molecular function
Evidence codes: IBA biological aspect of ancestor; IDA direct assay; IEA electronic annotation; ISO sequence orthology

Genes annotated directly (3):
- fcp1 (RNA polymerase II CTD phosphatase Fcp1): enables, IDA (has input rpb1) PMID:11839823; IDA PMID:11934898; IDA PMID:12556522; IDA PMID:14701811; 3 more
- rtr1 (RNA polymerase II CTD phosphatase Rtr1): enables, IEA; ISO
- ssu72 (RNA polymerase II CTD phosphatase Ssu72): enables, IBA; IEA

Further genes annotated to more specific terms (2):
dis2, psr1
